# methylcrotonoyl-CoA carboxylase complex

Organism: Sus scrofa
Source: Gene Ontology annotations
Aspect: cellular component
Evidence codes: IBA biological aspect of ancestor; IEA electronic annotation

A protein complex capable of methylcrotonoyl-CoA carboxylase activity. In mammals, it is a mitochondrial complex comprising a dodecamer of 6 alpha and 6 beta subunits: MCCC-alpha has a covalently bound biotin essential for the ATP-dependent carboxylation; MCCC-beta possesses carboxyltransferase activity which presumably is essential for binding to 3-methylcrotonyl-CoA.

Genes annotated directly (2):
- MCCC1 (methylcrotonyl-CoA carboxylase subunit 1): part of, IEA
- MCCC2 (methylcrotonyl-CoA carboxylase subunit 2): part of, IBA; IEA

Identifier: GO:1905202
Parent terms: is a catalytic complex
